# ZBTB39 (zinc finger and BTB domain containing 39)

Organism: Homo sapiens
Source: ChEA3 tissue library, hematopoietic
Content: genes co-expressed with the factor in samples of this tissue

Co-expressed genes (300):
EIF4H CES5AP1 TPT1 CTA-292E10.7 KDM5C ATP2A2 RPL22 HNRNPUL1 KLHL11 SERTAD2 NIFKP8 SRRM2 HNRNPK KCNK18 SF1 ATXN2L YBX1 RPL6 PPP3R1 HNRNPL SMARCD1 HNRNPA3 POM121 CSDE1 TRAJ41
PBX2 UBQLN1 HNRNPUL2 CFAP276 MTA1 ANP32A PRRC2A ANAPC2 ILF3 AF131216.1 TAF15 TAS2R42 DCAF15 SCAF4 CHPF2 HNRNPM DDX39B DYNLL2 POM121C HNRNPUL2-BSCL2 GTF2I NACA HNRNPD FBRS EIF4G2
POLR2A EEF2 LRP5 KLF16 TOMM20 KLF13 HNRNPA1 PPAN-P2RY11 RPS4X CTD-2647E9.1 PTBP1 DDX17 WASH5P ZNF768 RP11-272L13.4 ELF4 KHNYN RPL10A SRCAP RALY FAM168B KHDRBS1 CNOT3 ZNF777 ACIN1
CANX ERF UBALD1 YBX1P8 ZNF512B TRAJ42 PRR12 RP11-505O17.1 LENG8 MAT2A SMIM17 ZNF598 YWHAG NOP9 ARHGEF2 ESYT2 TECTA SFPQ SNRNP70 KMT2D OR2C3 TMPPE NUFIP2 GANAB PPP6R1
USP19 UBTF RCC2 LDB1 SENP3 ATN1 WDR82 EWSR1 ZMIZ1 FURIN MAZ NOP53 SF3A1 NEURL4 RPL7A MSN MTA2 RPS24 SAFB GRIK5 BRD2 RP11-488L18.4 RPL26 PLEKHM2 GNA15
CTC-281F24.5 INPPL1 MAPK8IP3 ATXN7L3 GMEB2 TMEM259 GNB1 SYNGAP1 ATP1A1 TPT1P5 CIC ARHGAP35 CLASRP RAB35 MTOR LSM14B NRROS REXO1 ELK1 HNRNPA2B1 UBE2E1 HIRA CICP14 CCDC188 MAST2
KHSRP RP11-351O1.4 NCOR2 RPL11 TRA2B RP11-1212A22.1 RP4-816N1.8 H1-10 SEC61A1 SRSF5 RPS12 ARHGDIA HDGF CPSF7 RPS8 HCFC1 AKT1 HNRNPAB TET3 CDK12 CDKN1B ZNF316 TMEM164 RBM12 CABIN1
FAM199X AP2B1 MACROH2A1 U2AF2 CRAMP1 HPS6 SF3A2 TGOLN2 TEPSIN CDK2 RALGDS RPL23AP42 H3-3A BAG6 PKD1P1 YKT6 TRPC4AP NUCLEOLIN UHMK1 CTDSP2 DLST BLTP2 PPP2CA TPM3P1 RP11-958N24.1
ZBTB12 TLE5 ZNF219 SLC7A1 PRPF8 TNK1 PTP4A1 SLC25A3 ODC1 MGAT4B PIEZO1 RP11-797H7.1 FUBP1 PLXND1 MEF2D RAB5C CLPTM1 DAZAP1 ARF3 CAPRIN1 HNRNPA0 THRA KDM2A EIF4G1 CBFA2T3
MTSS2 LARP1 CHD3 SRSF1 ZMIZ2 ZDHHC8 HMGN1 SREBF2 TNRC18 WDR5 TPM4 SPNS2 SZRD1 ARL8A GRK2 ESYT1 TRAF7 CALM3 ETS2 ITPRID2 LTB4R2 FBL ZNF646 EIF4B DDX54
DLG4 DDX3X MBOAT7 PER1 SERBP1 SBF1 FZR1 RIN3 SART1 DHX38 TFDP1 CHST11 PNPLA2 NELFB CSNK1G2 PPTC7 SUMO2P4 BPNT2 MLLT6 TRAF4 PRPF19 VCP ATF4 GSK3A SCAF1
FBXL19 WBP11 NACC1 RPS2 LRRC59 CCNI ACTR1B LMO2 PPP1R9B NDOR1 KIF5B TMEM123 SRRT PCGF3 AC000078.5 AC093162.5 CUL7 NPHP4 EEF1G SUN2 UBR4 HMGN1P12 CHST10 KCNAB2 PIK3R1
